Organism: Danio rerio
Source: FishEnrichr library GO Biological Process GeneRIF Predicted zscore
Set type: genes predicted for the term from their co-expression with genes already linked to it

Genes (77):
- diras1a (DIRAS family GTPase 1a)
- tm4sf5 (transmembrane 4 L six family member 5)
- atp6v1b2b (ATPase H+ transporting V1 subunit B2b)
- mlc1 (modulator of VRAC current 1)
- cdk5r1b (cyclin dependent kinase 5, regulatory subunit 1b (p35))
- dio2 (iodothyronine deiodinase 2)
- cacng2a (calcium voltage-gated channel auxiliary subunit gamma 2a)
- hsd17b4 (hydroxysteroid 17-beta dehydrogenase 4)
- gsk3ab (glycogen synthase kinase 3 alpha b)
- s100b (S100 calcium binding protein, beta (neural))
- slc16a7 (solute carrier family 16 member 7)
- leg1.1 (liver-enriched gene 1, tandem duplicate 1)
- slc34a2a (solute carrier family 34 member 2a)
- glra1 (glycine receptor, alpha 1)
- appb (amyloid beta precursor protein b)
- kif1b (kinesin family member 1B)
- ccdc136b (coiled-coil domain containing 136b)
- crhb (corticotropin releasing hormone b)
- cldn15lb (claudin 15-like b)
- zbtb4 (zinc finger and BTB domain containing 4)
- arrb2b (arrestin, beta 2b)
- angptl3 (angiopoietin like 3)
- agt (angiotensinogen)
- chn1 (chimerin 1)
- sptan1 (spectrin alpha, non-erythrocytic 1)
- lurap1 (leucine rich adaptor protein 1)
- shbg (sex hormone-binding globulin)
- igfbp2a (insulin like growth factor binding protein 2a)
- stmn4 (stathmin-like 4)
- chd5 (chromodomain helicase DNA binding protein 5)
- ndrg4 (NDRG family member 4)
- pak1 (p21 protein (Cdc42/Rac)-activated kinase 1)
- apoa4b.1 (apolipoprotein A4 b, tandem duplicate 1)
- elavl4 (ELAV like RNA binding protein 4)
- apc (APC regulator of WNT signaling pathway)
- maptb (microtubule-associated protein tau b)
- gabrb2a (gamma-aminobutyric acid type A receptor subunit beta2a)
- cacna1ab (calcium voltage-gated channel subunit alpha1 Ab)
- map1b (microtubule-associated protein 1B)
- appa (amyloid beta precursor protein a)
- dio1 (iodothyronine deiodinase 1)
- ush1c (Usher syndrome 1C)
- slc1a2b (solute carrier family 1 member 2b)
- asah2 (N-acylsphingosine amidohydrolase 2)
- fabp2 (fatty acid binding protein 2, intestinal)
- snap25a (synaptosome associated protein 25a)
- arhgap1 (Rho GTPase activating protein 1)
- cat (catalase)
- atp6v0cb (ATPase H+ transporting V0 subunit cb)
- clcn2b (chloride voltage-gated channel 2b)
- dmxl2 (Dmx like 2)
- scn8aa (sodium channel, voltage gated, type VIII, alpha subunit a)
- slc17a7a (solute carrier family 17 member 7a)
- slc4a4a (solute carrier family 4 member 4a)
- fgf19 (fibroblast growth factor 19)
- mtbl (metallothionein-B-like)
- ihha (Indian hedgehog signaling molecule a)
- park7 (parkinson protein 7)
- mapk8ip3 (mitogen-activated protein kinase 8 interacting protein 3)
- elovl2 (ELOVL fatty acid elongase 2)
- gpx4a (glutathione peroxidase 4a)
- nsfa (N-ethylmaleimide-sensitive factor a)
- cd36 (CD36 molecule (CD36 blood group))
- aldh1l1 (aldehyde dehydrogenase 1 family, member L1)
- gja1b (gap junction protein alpha 1b)
- gfi1ab (growth factor independent 1A transcription repressor b)
- cyp3a65 (cytochrome P450, family 3, subfamily A, polypeptide 65)
- cntn1b (contactin 1b)
- tm4sf4 (transmembrane 4 L six family member 4)
- fabp6 (fatty acid binding protein 6, ileal (gastrotropin))
- pth2 (parathyroid hormone 2)
- rac3b (Rac family small GTPase 3b)
- tfa (transferrin-a)
- git2a (GIT ArfGAP 2a)
- slco1d1 (solute carrier organic anion transporter family, member 1D1)
- cplx2a (complexin 2a)
- prex1 (phosphatidylinositol-3,4,5-trisphosphate-dependent Rac exchange factor 1)

Gene set: endosomal transport (GO:0016197)
